# Noonan syndrome with multiple lentigines 3

Organism: Homo sapiens
Source: Alliance of Genome Resources disease annotations
Evidence codes: IAGP association of genotype and phenotype

A Noonan syndrome with multiple lentigines that has material basis in heterozygous mutation in the BRAF gene on chromosome 7q34.

Associated genes (1):
- BRAF (B-Raf proto-oncogene, serine/threonine kinase): implicated, IAGP

Identifier: DOID:0080550
Synonyms: LEOPARD syndrome 3; LPRD3
Parent terms: is a Noonan syndrome with multiple lentigines
